Organism: Mus musculus
Source: miEAA, GO Annotations indirect mature

microRNAs (37):
- mmu-miR-410-3p
- mmu-miR-150-5p
- mmu-miR-3110-5p
- mmu-miR-5127
- mmu-miR-344d-3p
- mmu-miR-466m-3p
- mmu-miR-465b-5p
- mmu-miR-466b-3p
- mmu-miR-467g
- mmu-miR-19b-3p
- mmu-miR-466p-3p
- mmu-miR-34b-5p
- mmu-miR-5098
- mmu-miR-3473a
- mmu-miR-466a-3p
- mmu-miR-301b-3p
- mmu-miR-344e-3p
- mmu-miR-466d-3p
- mmu-miR-24-3p
- mmu-miR-465a-5p
- mmu-miR-297b-3p
- mmu-miR-185-5p
- mmu-miR-7b-5p
- mmu-miR-541-5p
- mmu-miR-466l-3p
- mmu-miR-149-5p
- mmu-miR-466e-3p
- mmu-miR-1b-5p
- mmu-miR-3062-5p
- mmu-miR-466o-3p
- mmu-miR-1264-3p
- mmu-miR-465c-5p
- mmu-miR-466c-3p
- mmu-miR-5125
- mmu-miR-1927
- mmu-miR-875-5p
- mmu-miR-882

microRNA set: peptidyl-lysine methylation (GO:0018022)
